# Immature neuron:Undefined

Organism: Homo sapiens
Source: Enrichr library CellMarker Augmented 2021
Set type: marker genes of a cell type
Resource: http://biocc.hrbmu.edu.cn/CellMarker/

Genes (101):
FSTL5, KCNC1, CAMK2N2, CACNG7, SLC17A6, SNAP25, CBARP, FAXC, RGS8, SYP, CHD5, FAM171B, HPCA, ZDHHC22, SYT1, CELF3, KCTD16, NDRG4, LHFPL4, PLPPR5, SNCB, KCNQ2, SRRM3, TBR1, STMN1,
ELAVL3, INA, B4GALNT1, SLC12A5, TMEM59L, MAST1, SMIM45, TAGLN3, SNAP91, FRMD5, TMEFF1, VGF, FAM171A2, NEUROD1, MGAT5B, CASKIN1, NXPH1, SYT14, PCDH8, REEP2, ABI2, EFR3B, GABRG2, POU3F2, PAK5,
KIF1A, PURG, SLC8A2, CACNA1B, TTC9B, SH3GL2, SCRT1, TMEM145, MAPK8IP2, KIF5A, DPYSL5, APLP1, WASF1, CERS1, UNC13A, STXBP5L, SLITRK1, ACTL6B, SCG2, PNMA2, NCAN, CAMKV, TMEM179, CCDC177, STMN4,
CELF4, ATCAY, ELAVL2, CLVS2, CDK5R2, TUBB2B, OLFM3, SULT4A1, GAP43, DPF1, TUBB3, GRM3, NOL4, GRIA2, CTNNA2, ST8SIA3, CELF5, CSPG5, RIMS2, ERC2, MYT1, BRSK1, STMN2, SYT4, GABBR2,
TMEM151B
